FAM180A (Homo sapiens): relations recorded in MSigDB transcription factor motif sets

FAM180A has its expression controlled by AR; BACH1; BACH2; CEBPA; FOXA1; FOXF2; JUN; KLF12; NF1; ZBTB18; ZEB1.